decreased macrophage nitric oxide production
Mus musculus, Mouse Genome Informatics, Mammalian Phenotype annotations of single-gene genotypes

reduced production of macrophage-derived nitric oxide due to biosynthesis or secretion following a cellular stimulus, resulting in an increase in its intracellular or extracellular levels

Identifier: MP:0011077
Synonyms: decreased macrophage NO production; reduced macrophage nitric oxide production; reduced macrophage NO production
Parent terms: is a abnormal macrophage nitric oxide production

Genes whose perturbation gives this phenotype (7):
- Ccr6 (C-C motif chemokine receptor 6): Ccr6<tm1Lira>/Ccr6<tm1Lira> PMID:17694574
- H2-M3 (histocompatibility 2, M region locus 3): H2-M3<tm1Crw>/H2-M3<tm1Crw> PMID:16476767
- Hmgxb4 (HMG box domain containing 4): Hmgxb4<tm1.2Zhji>/Hmgxb4<tm1.2Zhji> PMID:33563757
- Prkce (protein kinase C, epsilon): Prkce<tm1Bsca>/Prkce<tm1Bsca> PMID:11696589
- Ticam1 (TIR domain containing adaptor molecule 1): Ticam1<Lps2>/Ticam1<Lps2> PMID:12872135
- Tlr2 (toll-like receptor 2): Tlr2<tm1Kir>/Tlr2<tm1Kir> PMID:11751980
- Tyk2 (tyrosine kinase 2): Tyk2<tm1Biat>/Tyk2<tm1Biat> PMID:11070173
